Itgb1
Mus musculus, miEAA, NPInter mature

microRNAs (3):
- mmu-miR-96-5p
- mmu-miR-6240
- mmu-miR-182-5p
